Organism: Canis lupus familiaris
Source: Gene Ontology annotations
Aspect: molecular function
Evidence codes: IBA biological aspect of ancestor; IEA electronic annotation

Genes annotated directly (1):
- DUSP19: enables, IBA; IEA

GO term: JUN kinase phosphatase activity
Catalysis of the reaction: JUN kinase serine/threonine/tyrosine phosphate + H2O = JUN kinase serine/threonine/tyrosine + phosphate.
Identifier: GO:0008579
Parent terms: is a protein tyrosine/serine/threonine phosphatase activity
